Chd8 (chromodomain helicase DNA binding protein 8) (part 1 of 2)
Rattus norvegicus, TFLink, small- and large-scale evidence

Targets (6144):
Nat14 Zbtb6 Nmnat3 Hnrnpa1 Parp3 Polb Lysmd1 Spa17 Ptdss2 Dnajb14 Smarcd2 Kiaa1191 Ints10 Dchs1 Zfp706 Atxn7 Krit1 Dxo Tesk2 Socs3 Tbce Amph Tmem43 Enox2 Rora
Siae Wdr81 Pmf1 Homer1 Scap Trappc14 Gpr137b Hspa2 Usp54 Ddx21 Cep131 Psmd1 Aopep Tiparp Cnnm4 Msto1 Obi1 Lats1 Nfkbil1 Togaram1 E2f3 Klhl2 Lrfn3 H2ac20 Alkbh2
Mark4 Rheb Fam174c Zscan12 Zfp384 Ttyh3 Cnep1r1 Kif20a Brms1l Tmem87b Drc2 Ahcyl1 C4h2orf42 Arel1 Zfp507 Rps3 Sorcs2 Unc80 Polr2j Vps39 Zmat3 Rab21 Eeig2 Slc8a3 Farsa
Ccdc157 Slc25a38 Mier2 Rcn2 Tas1r1 Aadat Unc50 Bcl2l1 Dync1i1 Brinp2 Dhrs7b Pabir1 Sdf2 Mrps35 Mtrf1 Rhbdd1 Fam174a Washc5 Nop16 Rere Atp6v1c1 Rpia Cables2 Plod3 Rad51ap1
Nipa2 Gnai3 Sbf2 Zbtb24 Dcph1 Ddx25 Rprd1a Dhcr24 Sh3tc2 Gatb Ubfd1 Cacna2d3 Washc3 Polr3d Tmem68 Map1lc3b Pik3r4 Mrps14 Atp13a2 Mcm7 Metap2 Stambp Dync1i2 Slc7a2 Ablim3
Ndufs5 Gon4l Aatf Rnasek Gin1 Mblac1 Lhfpl4 Gfod2 Spryd3 Rbm27 Ccdc159 Gpx4 Becn1 Tars3 Wsb2 Rrm2 Tmem80 Coq4 Tbc1d20 Gpx8 Card19 Mfsd1 Atp5mg Lars1 Irak4
Wdr43 Akip1 Ankrd63 Cfap20 Txndc12 Mturn Gfpt1 Inppl1 Abhd16a Gtpbp10 Drap1 Ywhae Cand2 Cryga Nagk Adprs Nup205 Zfand2a Bloc1s1 Cdc25c Srp14 Rps28 Dnaaf1 Zbtb46 Scfd2
Engase Slc38a9 Pigb Slc12a6 Taf6 Slc25a23 Madd Rbm8a Gask1a Gdap1 Tmem183a Lhpp Lin7c Vars1 Ccdc163 Rpa2 Fibp Pwwp2a Ap4s1 Pms1 Wdr73 Fbxo8 Fam227b Mrpl39 Arl16
Nhlrc1 Haghl Ccnf Ecsit Morn4 Cited1 Cactin Igfbp3 Mink1 Arhgef17 Fancm Mfsd13b Ptar1 Ssu72 Sult4a1 Zfp839 Fbxl5 Zbtb25 Etf1 Rtca Slc25a17 Melk Glud1 Gde1 Prmt2
Zfand1 Mief1 Cuedc2 Suox Ipo9 Rnf19a Dffa Casp9 Sdf4 Dcaf13 Klhl25 Desi2 Tmem179b Casp3 Pitrm1 Ofd1 Pdgfc Zic4 Kctd19 Atxn2l Glrb Cenpb Pim1 Bpgm Tada2b
Brwd3 Dek Ubr7 Ilrun Tab1 Kiaa0586 Sbno1 Tmed9 Vdac1 U2surp Pnpla7 Tfdp1 U2af1l4 Dock1 Nadk Tjp1 Cgas Qrich1 Orc2 Atp6ap2 Tlnrd1 Mypop Chd8 Ca2 Selenoi
Dhcr7 Fgf13 Ccdc97 Dmac1 Hnrnpa3 Bzw1 Mfge8 Pi4ka Gan Ctns C5h1orf174 Gramd1b Per3 Ankrd42 Sf3a2 Sf3a3 Nip7 Naa10 Ptbp1 Nt5dc1 Rab6a Sec11a Ints13 Eri1 Utp18
Stx5 Fam133b Kbtbd2 Rasl11a Pdcd11 Mterf1 Tbc1d8b Atraid Mzt2 Arl8b Dedd2 Gabbr1 Borcs6 Anapc10 Ankrd13c Wdr83 Ift27 Ss18 Xrcc5 Samd10 Dnaaf4 Dll3 Hdlbp Ctu2 Cks1b
Ncoa4 Smap1 Coa5 Arf3 Gtf2f1 Mfap1a Eid1 Cd81 Cdkl2 Psmc4 Lrrc32 Tyk2 Letmd1 Fbxo9 Tmem131l Tfcp2 Zzef1 Xylb Cdr2l Vmac Tox4 Usp30 Ptcd2 Carm1 Nop10
Cct8 Abhd14a Nelfa Mknk1 Commd6 Dpysl2 Ybx2 Wdr75 Spata2 Erp44 Tnfrsf11a Cacfd1 Heatr5b Sp1 Nlgn2 Ipo13 Ift122 Fam216a Rps5 Psmd6 Tmub2 Polr2m Hnrnpd Paf1 Saa4
Ints14 Zfp324 Ndufb9 B4galnt3 Nup153 Gja3 Psma6 Fis1 Dhx36 Chsy1 Rufy3 LOC362863 Zfp397 Pomk Nod1 Hyou1 Trim11 C7h8orf33 Ric8a Slc31a2 Ccdc14 Setd6 Pawr Slk Ppif
Rimoc1 Fam110a Dpysl4 Urb1 Iba57 Cfap69 Ube2s Pin4 Sirt4 Pld1 Prcp C19h1orf198 Thtpa Pramef8 Rpp38 Tas1r2 Frem2 Kctd18 Zdhhc14 Hsf1 Srrm1 Fbxo16 Xpot Psmd2 Zfp54
Herc3 Psmb1 Tfip11 Ptcd3 Bub1b Ints7 Rspry1 Tspan33 Ccdc107 Exosc4 Rplp1 Tpst1 Srp19 Elp3 Acaa2 Phf20l1 Zfp704 Drc9 Mcm2 Snx9 Stub1 St6galnac6 Map3k10 Trim8 Gcn1
Lnx2 Antkmt Nectin2 Safb Lmtk2 Gstk1 Exosc6 Eef1g Bub3 Tmem214 C10h1orf35 Hps5 Efna4 Fbxo44 Hepacam Sumf1 Gnl3 Uqcc1 Fos Alkbh8 Arl2bp Tcta Ppp1ca Bmyc B4galt4
Iftap Kdm8 Zxdc Nbas Iars2 Abhd15 Xkr6 Ndufs2 Tle1 Sh3gl1 Washc4 Cox16 Hbegf Nelfcd Synpo Slf2 Kctd10 Trmt13 Ppfia4 Eif5 Lyrm4 Tp63 Cops2 Terf2 Hyal3
Mapk14 Galnt11 Mrpl33 Farsb Polq Rps21 Trappc11 Gps1 Fancc Gtf3c6 Mgat4a Thap1 Zfp414 Mrpl42 Abhd2 Dync2i1 Notch2 Tmem63a Atf6 Lgals8 Jdp2 Mtf2 Tmed10 Zfp428 Thumpd3
Kctd7 Olfml2b Acox3 Zbtb22 Ano8 Kdm4d Rps23 Bbs2 Fam120c Limd2 Rbmx Ddx52 Stip1 Utp20 Gltp Rps6kb2 Exosc5 Vta1 Prdx3 Kdelr2 Arl13b Tmem53 Khk Celsr2 Zfp707
Ostm1 Vps13d Pcnt Scarb1 Lpar6 Eipr1 Vps13a Yae1 Snx6 Dcaf8 Ndufc2 Kif13a Pnkp Rfc4 Vcf1 Trim17 Acsf3 Rsrp1 Vdac3 Ireb2 Ptpn12 Rpl3 Ssh1 Fdps Myrf
Zfyve19 Foxa3 Ap4m1 Psmb7 Tmem147 P3h1 Trim7 Blvrb Ddx42 Rpap1 Btbd6 Abca2 Wdr91 Etfdh Zkscan8 Pdik1l Tomm6 Sh3glb1 Fam217b Exosc3 Tars2 Ip6k2 Smc6 Cyth1 Mbd1
Arrdc1 Scn4b Qtrt2 Lrig2 Polr2d Ythdc1 Ercc5 Hspbap1 Arl10 Nap1l3 Spred2 Thoc6 Suclg2 Slbp Uqcc2 Prpf8 Lysmd4 Itgb3 Mxd3 Pnkd Dbi Ndufa9 Eif3g Plekhg5 Amd1
Rpap2 Dcaf12 Rock2 Clpb Maneal Zmynd8 Rwdd3 Cox5b Ascc3 Armc2 Wbp4 Adam9 Eps15 B3galnt2 Utp15 Tle3 Bbs10 Cramp1 Brf1 Tbc1d13 Gpr85 Gorasp2 Rgl1 Bace1 Elavl1
Rims4 Cabin1 Srm Wdpcp Ddx5 Gins3 Uhrf2 Ctr9 Usp24 Nfrkb Dnai7 Vps4b Cenpe Rab6b Iffo2 Tstd2 Polr2e Dync1li2 Gosr1 Ptch1 Lrrk2 Pgam5 Top1mt Zdhhc16 Rab7a
Tspan5 Abcb1b Tigar Eif2b3 Anapc16 Lrrc41 Sacm1l Plpp3 Arf4 Cc2d1a Cpsf4 Fasn Rnd3 Gatad2b Mrpl10 Xrcc1 Acad8 Tmed8 Extl2 Rab34 Pcbp2 Abcd2 Set Dcbld1 C10h17orf58
Naa20 Ndufb4 Mtnr1a Chrm4 Slc39a9 Chtf18 Amfr Fbxl12 Dcaf11 Tpra1 Utp6 Coq8a Vti1b Gorab Ankrd13a Mrps26 Gnpda2 Zfx Efl1 Ephb2 Dock3 Akirin2 Dnah2 Rnf38 Hist1h1c
Sphk2 Emc7 Flad1 Aspscr1 Tgoln2 Tsnax G3bp1 Mapk1ip1l Coxfa4 Vamp1 Shcbp1 Fbxo43 Anp32e Ndufa8 Ppdpf Pih1d2 Pacs1 Rabl3 Vstm4 Zmynd12 Usp53 Sppl2b Bap1 Akap17a Mta2
Tspan3 Gnb1l Srpra Ap5m1 Ednra Preb Ica1 Smim11 Pou3f2 Mia2 Nav2 Rps29 Cdk2ap2 Camlg Clstn1 Cnpy2 Pgk1 Tma16 Bet1 Zmym6 Nbeal1 Gne Tdp2 Tmed2 Pde10a
Adk Map4 Cish Add1 Fam219b Rrp8 Rbm15 Cul2 Slc25a19 Naf1 Ankra2 Igsf9b Opa1 Mecr Dpm1 Ghr Dlst Strn Metap1 Prrg2 Cenatac Megf8 Poldip2 Fosb Ascc1
Ddx50 Zfp280d Tmem65 Sptlc1 Fbxo45 Gtf2f2 Cdkn1b Nipsnap2 Lhx2 Emp2 Cox10 Aff4 Gbx1 Thyn1 Ppp4r2 Uprt Nxt1 Serpine2 Stox1 Ttc16 Usp46 C5h1orf122 Gtf2ird1 Adamtsl3 Pak2
Glrx5 Rnf13 Atp6v0a1 Myadml2 Ccm2 Pbk Phospho2 Pla2g15 Meis3 Ccnjl Uqcc3 Aldh9a1 Hacd2 Sec11c Tmem245 Smg7 Plk1 Lyrm1 Septin5 Prelid3a Wasf1 Pmm2 Grk6 Exo5 Cfap210
Chkb Styxl1 Ppfia1 Atp6v1d Reep2 Samd15 Nifk Wdfy3 Dpm3 Ogfod2 Stk11 Tbcc Dcun1d3 Spred1 Otud3 Zyx Stoml1 Pde4a Grpel1 Nek9 Gsk3b Eprs1 Pnpo Ppp2r3c Mccc1
Csf2ra Cdc42bpa Nfkbiz Mtcl1 Gdi1 Nsmce1 Lancl2 Tmem35b Exoc8 Mpdu1 Napa Nadk2 Cdin1 Ppt1 Uchl5 Marchf6 Akap12 Traf6 Ocel1 Prkar2b Ccdc62 Lancl1 Taf1c Fbxl20 Mgat1
Heatr5a Minpp1 Maea Mdh1 Arhgap24 Txndc11 Vps33b Lrrc29 Dnajb1 Stimate Rps27 Lmf1 Dclre1a Slc30a7 Cenpu Tcea1 Dtx3 Gria4 Serf1 Cox5a Acad10 Ift80 Fbxo32 Znf431l4 Kdm1b
Pex39 Tmed1 Hydin Tmem209 Tmem230 Txn2 Tysnd1 Rpl17 Psma5 Pkd1 Zfp418 Fbxo5 Nabp2 Slc20a1 Eomes Anks1a Klf6 Dennd6a Mthfs Vasp Prkra Zfp157 Panx1 Rcn1 Snx11
Gtf2h1 Zfp292 Magoh Ppip5k2 Fbxw5 Sirt5 Zfat Fance Lrpprc Ccdc78 Mrpl16 Egln2 Tmem256 Ahctf1 Mtmr14 Zc3h6 Eef2k Hspbp1 Fto Ccdc174 Qars1 Ppil3 Uchl3 Itpr1 Ogfod1
P3h4 Rab39a Zkscan3 Trim44 Dnajc15 Ndel1 Sfi1 Eif3m Stx18 Nthl1 Ddx31 Ugdh Ankfy1 Rnf227 Lsm1 Nlgn1 Ccdc61 Cdnf Nob1 Chct1 Ppp1r12b Cox7b Gphra Dusp6 Rps10
Rab40b Sympk Stmp1 Mtnd1 Etv3 2700097O09Rikl Tbck Grin1 Grn Lyar Taf4b Cntn6 Pum2 Ric8b Trappc4 Rad17 Spcs2 Epha3 Ankrd10 Cfap99 Zer1 Cand1 Fubp3 Polr2a Exd1
Elavl2 Otub2 Id4 Lnx1 Nus1 Pdzd11 Ube2z B4galt7 Kmt5a Gpm6a Cbx5 Zfp703 Pxylp1 Prkcsh Pimreg Rplp0 Pole Snip1 Ier5 Upf2 Rpl12 Slitrk3 C1ql1 Med12 Brox
Wrn Gabarapl2 Psmb2 Eif2b1 Tmem200a Dtnbp1 Fcf1 Srsf11 Abhd17b Zkscan5 Otud5 Hsd17b8 Cstf2t Hpf1 Rab33a Mthfd2l Ptpn11 Xpa Kcnj11 Morc2 Lsm3 Cdc5l Neurl4 Fbxw9 Rhobtb3
Rnaset2 Pcsk7 Atxn7l1 Csnk1g2 Sfswap Nosip Foxd2 Chd3 Ehd3 Psma3 Zcchc17 Lamtor1 Rps7 Daxx Nt5c2 Sfmbt1 Rps12l4 Cox19 Tfpt Hsd17b12 Cenpl Lifr Tmem205 Sephs1 Cop1
Snrpd1 Btg1 Eif1 Sdc1 Mrpl14 Rgp1 Pan2 Spg7 Rbm28 Sh3bgrl Med15 Sugp1 Ensa Slc35e1 Fech Colgalt1 Slc38a1 Rnf2 Eme2 Tmem216 Exoc5 Hspa14 Tmem50a Masp1 Zfp354a
Casp2 Zfpl1 Rnf141 Palb2 Mrpl28 Dcaf10 Klhdc2 Decr2 Ehd1 Ubn2 Coa4 Zfp329 Ttpal Pik3c3 Ints4 Hist1h2bo Mpp2 Reln Rnf14 Rad9b Gripap1 Fcgr2al1 Tor2a Aff1 Creb3
Pecr Rgcc Cope Txnrd1 Pex11a Kdm3b Pcyt1b Pxk Klc1 Sil1 Aptx Glyctk Aen Adgrg6 Dnm3 Cherp Ncbp3 Tmem38a Etnk1 Hip1r Abi1 Ttc21a Bop1 Gfm1 Plpbp
Synm Rb1cc1 Scyl3 Mea1 Stat5a Thsd7a Sall4 Snrnp70 Camsap1 Supt6h Epc1 Cnot8 Plxna2 Rtcb Anp32b Phb2 Zc2hc1a Lamtor3 Tut1 Pnisr Golph3 Atxn7l2 Snrpd3 Gtf3c3 Copg2
Ndufs4 Jrkl Nudt16 Wdr5b Prdx1 Skp2 Etv1 Mrps11 Scg3 Emilin1 Psmc1 Zfp641 Rfc2 Pdap1 Ehmt1 Hmgcr Top2a Mtbp Mtif3 Ino80e Klf10 Ghrh Rell2 Rpl7l1 Uimc1
Cyp20a1 Kdm1a Ptrh2 Ptpn2 Xrn2 Lztfl1 2510039O18Rikl Stard9 Kif1b Rhot2 Fads3 Col4a5 Tmco1 Mrps17 Dnajc30 Mysm1 Sh3glb2 Lmnb1 C2cd2 Syndig1l Nfya Scfd1 Gosr2 Svbp Disc1
Fbxo10 Nusap1 Zswim5 Man2c1 Aimp2 Tubg1 Ctcf Pdia4 Glrx2 Wee1 Tsg101 Inava Smim8 Ep400 Prorp Tbc1d25 Cacnb3 Asb3 Sprtn Tmem143 Dhrsx Ankrd52 Mtx2 Gtf3c2 Agap3
Lamtor4 Smim13 Ndufv1 Ppp1r18 Cfap184 Dnajb5 Ints5 Mak16 Calm2 Skic2 Pts Slx4 Iqsec1 Tfap4 H2ac12 Rpl13 Rhot1 Sgtb Cse1l Map2k5 Potem Unk Nuf2 Gpr155 Mapk9
Pigt Dus2 Pfkfb4 Scnm1 Pole2 Timm44 Ap4b1 Hist1h2af Commd2 Fxr2 Tnks Zfp512 Ccne1 Sgf29 Tvp23b Zfp286a Kcnd3 Mpg Vamp4 Zmym1 Eif2ak4 Ptpn21 Fam193b Hipk3 Cstf3
Tert Cers2 Cab39 Cdk13 Timm17a Tamm41 Creb5 Thumpd2 Enpp5 Eif4a3 Slc12a9 E2f6 Stag3 Rwdd1 Nhlrc3 Smarca5 Spg21 Ssr4 Ets2 Arpc1b Peli3 Dyrk1b Kif5c Hddc3 Abce1
Zfp444 Nkap Aasdhppt Ep300 Tbc1d19 Gstcd Disp1 Pex3 Arsk Gpr180 Kdm3a Snapin Tprg1l Nectin3 Stx8 Jtb Itgb1bp1 Asb13 Agfg2 Itga4 Trpc4ap Dpysl3 Polr1g Ptprm Mynn
Fndc11 Pard6b Zfyve27 Rcor3 Zfp691 Gas2l1 Gpcpd1 Sumo1 Sirt3 Lpcat3 Anapc11 Abca5 Slc66a1 Brat1 Stard10 Sirt2 Fzd5 Acbd5 Shb Dynlt2 Lsg1 Usp4 Rnf31 Bltp3a Lsm8
Ung Cxxc4 Dolpp1 Gna11 Zfpl Gdap2 Ren C1h10orf143 Itga8 Eef2 Dhrs1 Arhgap21 Zdhhc17 Evi5l Yrdc Srpk2 Vps45 Fyco1 Mrps6 Cbll1 Cryzl1 Prdm2 Lias Haus6 Trim68
Arrb2 Pin1 Dnajc16 Dnaaf9 Atg3 Gpr158 Yars2 Dbnl Mrpl54 Phf14 Dok1 Tada3 Lmnb2 Eef1akmt3 Coasy Mrpl58 mt-Atp6 Qsox1 Glcci1 Fnta Cct4 Arhgap5 Repin1 Iah1 Ntmt1
Arid3b Ddx55 Gpc2 Prkab1 Cul1 Spred3 Usp8 Esyt2 Cln8 Raver2 Bacc1 Itgb1 Ube4a Tmem203 Zbtb9 Hipk1 Commd10 Gtf2h2 Pagr1 Immt Mrpl35 Msx1 Aak1 Gli4 Lyrm2
Zfp386 Dffb Rpf2 Mlycd Pdcd10 Zfp133 Tbpl1 Gnpat Ptpdc1 Supv3l1 Ncapg Apaf1 Arhgap11a Ccnc Flcn Mllt1 Rpl36a Ears2 Camta2 Tdrkh Trappc10 Ewsr1 Mrpl40 Frmd8 Agfg1
Kctd6 Slc43a2 Fggy Ptpn23 Fhl3 Kctd13 Hectd2 Dohh Cdk7 St8sia4 Sf3b6 Ddx54 Alg12 Rnf10 Dock6 Atp6v0d1 Noc3l Prkdc Dynll1 Tmbim6 Brf2 Magohb Erlin1 Med29 Ddx39a
Klhl28 Htatsf1 Fahd2a Mlec Pou4f1 Fosl2 Tcf7 Wrap73 Ntaq1 Gpaa1 Arpc1a Mtrex Med12l Ice1 Kdsr Ssbp3 Dnttip2 Stard4 Osbpl7 Nkiras2 Jak2 Arhgap19 Vps50 Igf2bp3 Efna2
Pfn1 Ssna1 Helq Pabpc1 Trappc1 Psmc5 Abcd4 Sod2 Capn7 Nprl3 Idh3b Tbc1d31 Wdr70 Tmtc1 Uspl1 Ndufs3 Wnt4 Rmc1 Ndufa5 Parp6 Hist1h2ac Prelid1 Rrbp1 Qki Tnfrsf19
Wsb1 Polr3g Ift38 Ttll1 Cog2 Zfp319 Stag2 Nars1 Cdc34 Ifrd2 Pmel Plekhh1 Arhgap26 Eif2a Acox1 Psmg4 Bola2 Bcan Zc3h10 Abcf1 Ciao2a Btaf1 Mlh3 Wdr47 Apba1
Atad5 Phrf1 Cox7a2l Appl2 Tarbp2 Nolc1 Pnpla6 Il17ra C1h11orf98 Zfp335 Eml3 Rpp40 Ufm1 Tango2 Pomt2 Ergic2 Timm13 Map9 Papola Brap Lrfn4 Actn3 Trappc13 Ift46 Trappc3
Dstyk Kif13b Jagn1 Pex10 Coro1c Tubgcp5 Tmem234 Rpl28 Morn2 Washc2c Sqle Erfe Polr2c Gnas Smarce1 C5h1orf50 H2az1 Mob4 Ints15 Rabl2 Coa6 Arf1 Parp12 Map3k4 Enah
Mcm9 Stt3b Cct6a Rtel1 Rab3a Osbpl11 Atf4 Ccz1 Cacna2d1 Rom1 Ugt8 Epha10 Ttc14 Cnp Stat1 Nnt Siral1 Arhgap29 Mvb12b Aida Tmem69 Ahdc1 Prmt9 Tbp Klf16
Pdzd8 Impdh2 Ddx17 Trim13 Gfm2 Psme3ip1 Scly Tubb4b Vamp2 Radil Smim1 Bcap29 Ttc28 Alyref Slc36a4 Ybx1-ps3 Mrps24 Rad23a Ap1s2 Smc2 Qng1 Rrp36 Aarsd1 Pgm2 Zcchc3
Mtap Mrps23 Fen1 Adcy5 Ap2a1 Mvb12a Aurkb Serinc1 Galnt10 Fbxw4 Fbxw2 Ndufb7 Chd2 Abhd4 Cfap96 Tdg C1galt1c1 Mcm4 Eif2s1 Ptcd1 Mrps25 C12h12orf43 Carnmt1 Dusp22 Kpna5
Lsm10 Ddx24 Recql5 Hs2st1 Gpi Sltm Myt1 Ndufa11 Ankle2 Tcf4 Nol9 Ccdc6 Rpl22l1 Usf3 Mapk6 Dnal4 Rnf7 Hexim1 Slco5a1 Mlf2 Chtf8 Uaca Saraf Gpr27 H3c15
Zfp212 Omg Kat8 Ppp4c Irak1 Fzd4 Aspm Zfp11 Aldh6a1 Calb2 Gyg1 Uxt Comtd1 Luc7l3 Rbis Dtd1 Mbd3 G6pc3 Zcrb1 Itfg2 Mis18a Ogg1 Arglu1 Rpusd4 Rfx7
Socs2 Rbm45 Zbtb11 Cilk1 Nsrp1 Naa35 Nlk Gale Slc35f5 Pak1ip1 Twsg1 Gen1 Med24 Cog4 Zpr1 Fam20c Fam177a1 Nt5m Jpt2 Cnpy3 Rcan3 Hspa8 Efs Tp53 Spata7
Rundc1 C10h5orf15 Map3k9 Nudt6 Abcf2 Slc16a14 Mafg Rab11a Ahsa1 Actr3 Xrn1 Glb1l Fkbp1b Uqcrq Intu Rab12 Dnmt1 Cox6c Trib1 Anks6 Arhgef40 Ctnnd1 Tubgcp3 Strada Accs
Dvl1 Nr1d1 Zc3hc1 Tbl3 Glmn Ppp1r8 Mtor Adpgk Rpl22-ps2 Zfp110 Acat1 Arpc5 Kctd2 Cars2 Clptm1 Inpp5e Atp5po Prune1 Gna13 Bmal1 Atg16l1 Zbed3 Ak2 Rnf139 Crk
Sap18-ps1 Mib1 Rps27l Nedd4 Gle1 Cdk12 Cep89 Cep295 Nvl Atp6v0e2 Slc35a2 Slc9a6 Mad2l2 Xrcc6 Mrs2 Msra Akr1e2 Ociad1 Smc5 Dusp3 Ap3b2 Tspan12 Fgfr1 Qrsl1 Hs6st1
Pyroxd1 Pds5b Cdkal1 Dpy19l4 Ngdn Fhod1 Chaf1a Iffo1 Rcl1 Sdad1 Tram2 Lsm7 Cuta Irgq Rab2a Cnot4 Zfp455 Ptges3 Nme1 Osbpl5 Tpd52l1 Chac1 Rnf123 Psenen Usp25
Dpy30 Tmem121 Bcl6 Mlh1 Dph3 Trmt6 Proser1 Fah Plekhm2 Abcb10 Tbc1d4 Tinf2 Clip2 Tmlhe Akap9 Dazap2 Zranb2 Ppp1cc Cutc Svop Gcc1 Psma1 Sppl2a Dnph1 Smarcc2
Ppfibp1 Ttl Hint3 Rpp21 Ppil2 Xxylt1 Tomm7 Qser1 Rps6ka1 Bcl2l11 Klhdc8b Sass6 Ppp1r9b Psma4 Rbm6 Polr1a Arih1 Ccnyl1 Pfn4 Ccnt1 Frs2 Dynlrb1 Srrd Casc3 Tmem60
Slc12a2 Gpatch11 LOC100912365 Cul9 Gapdh Klhl32 Kars1 Cep15 Arf6 Htr3a Mtcl2 Bola3 Mkln1 Stat2 Rras Ppp1r3d Rrm1 Sdccag8 Cep68 Hikeshi Rai1 Srbd1 Prdx5 Zfp148 Acp1
Prkcq Rer1 Ppip5k1 C5h1orf159 Klhl22 Gpr137c Abcg4 Pdf Trmt1 Kctd4 Phyhipl Ormdl2 Msi1 Ttc39d Wbp2 Mcat Myl6 Fcgr2a Ddost Zfp954 Ube2g2 Snx16 Syt12 Tor1a Ldlrap1
Chst1 Ciz1 Med19 Edc3 Septin8 Ppih Psapl1 Ublcp1 Ccdc82 Calm3 Rpl30 Ttyh1 Cmya5 Rfng Ccdc137 Cdk5rap1 Kat14 Ddx56 Rsrc2 Btbd10 Prcc Lss Ing3 Gpr108 Pde7a
Ranbp2 Rpl41 Ccdc25 Gab2 Eefsec Timm21 Kat2a Snupn Mtdh Lrrc4b Brpf3 R3hdm1 Tspyl1 Armc8 Gstz1 Tjp3 Naif1 Irf2bp1 Vegfa Uba1 Esd Ttc33 Slc35b4 Taf1b Rrp15
Rpap3 Slc35e2b Cisd2 Vps51 Golim4 Abtb1 Adcy6 Pxdn Mpnd Efcab14 Stk32a Cflar Cyb561d1 Garem2 Pdxp Eif6 Zfp174 Ik Arl1 Psmd7 Acly Spty2d1 Rpgrip1l Pik3r2 Rft1
Erlin2 Psmb6 Txlnb Ttc13 Trib2 Ptpn18 Cdc42ep3 Chp1 Ikzf5 Prdm9 C10h16orf90 Dop1a Snrpf Skic8 Deaf1 Taf6l Gid8 Pdss1 Pdia3 LOC100910554 Myh9 Afg3l2 Cep57 Pigx Vmp1
Cdca8 Rap2b Mlxip Cdpf1 Guf1 Phf3 Dact1 Cog7 Rpp25l Cops9 Hspa5 Ippk Pnpla8 Spr Map4k2 Nsd3 Golga4 Spop Cdr2 Prpf3 Snf8 Cfap298 Zfp213 Ndufb5 Amigo1
Ube2q2 Prkcb Gse1 Neil1 Tssk6 Zc3h18 Pmm1 Acbd4 Uso1 Prr13 LOC102555635 Dnm2 Ddi2 Aars1 Vat1 Ybey Incenp Mnat1 Klhl9 Mrfap1 Ddx23 Nrip3 Cdc6 Vps13c Zc3h11a
Polr1d Csnk2a2 Slx1b Tm9sf1 Retreg3 Ccdc22 Det1 Tmem67 Tubgcp6 Ddx47 Clp1 Irs2 Plcd4 Dnlz Vstm2l Vma12 Faf2 Nudt2 Eno1 Tcf12 Ube3d Lekr1 Cyb5d2 Lrrtm1 Cog6
Osbpl1a Safb2 Gpr19 Samm50 Znrf1 Dctn2 Eef2kmt Utp25 Trip4 Ripor1 Nxpe3 Tmem169 Ppara Map7 Fam53b Smarcal1 Pkig Hexd Bckdhb Prim1 Eid2b Slc35c1 Dnaaf5 Iglon5 Adamts9
Nup43 Akap13 Apip Urod Nubpl Dlg1 Lrrc24 Trim46 Cpsf1 Nav1 Ntrk2 Rac1 Phaf1 Trnt1 Cops4 Gclm Abhd17a Mcm8 Gdf1 Stam2 Mrpl1 Lrrfip2 Aplf Ighmbp2 Pold2
Gins1 Sel1l Slc25a16 Flii Erh Tm9sf3 Kbtbd6 Mtus1 Comt Rap2a Ngly1 Rapgef3 Impa1 Tstd3 Id3 Glrx3 Ggnbp1 Dcakd Zkscan7 Abhd13 Cog1 Trmt2a Klhdc10 Xpo6 Emg1
Mprip Enkd1 RT1-CE1 Tollip Naa40 Pgp Scgn Sucla2 Cdca3 Mycn Hemk2 Gadd45g Gna14 Nat10 Ankrd44 Ndufa6 Xtbd1 Glul Cdc42bpb Ptp4a1 Blzf1 Cbx8 Jmjd4 Tbc1d10a Cacybp
Pigp Dnai4 Fam161a Sp3 Mrps27 Thbs3 Map1a Recql4 Zbtb37 Stradb Swi5 Smn1 Josd2 Egr2 Kpna2 Cdip1 Rps6kb1 Zfp579 Rbbp7 Abt1 Aup1 Rassf1 Gga3 Bzw2 Aldh7a1
Unc5a Snap91 Mdc1 Mrpl34 Npc1 Wnt7b Ubqln1 Nf2 Tmem39a Bcl9l Man1a2 Akr7a2 Otud6b Txnrd2 Aktip Mob1a Tmx1 Armc1 Trim28 Clec16a Aldh5a1 Hm13 Mrpl17 Dnajc21 Fam111a
Stard6 Ankrd49 Sypl1 Psmb5 Pabpc4 Nfatc3 Ttc8 Yipf2 Phkg2 Phtf2 Mapkapk5 Polr3e Nipsnap1 Emc6 Eed Napepld Fam78b Dnajc11 Srsf2 Hsp90ab1 Tmem38b Pgap2 Emc3 Itgav Ngrn
Rps27a Ksr1 Rnf187 Ckap4 Irf3 Nsa2 Pfkfb2 Srxn1 Slc35a5 Patl1 Zfp655 Cox7a2 Rapgef4 Yju2b Nedd8 Gcc2 Tsc2 Arfgap1 Sugp2 Smpd3 Ppp1r3c Mcm6 Arhgdia Gclc Rab4a
Mtpap Rnft2 Tspyl2 Kctd1 Pmvk Colgalt2 Klhdc4 Chek1 Jrk Hacd3 Chn2 Gid4 Pak4 Bcl7a Sdhaf3 Pard3 Zfp496 Pex6 Atg4b Dpy19l1 Pja1 Ctnnbl1 Rbm26 Usp15 Kif2a
Oxld1 Asf1b Nras G6pd Mrpl38 Rasip1 Stoml2 Nup88 Rps6ka4 Creld1 Kctd9 Rabggta Dscc1 Uqcr11 Ccnl2 Apex1 Slc25a26 Sclt1 Akap11 Tsen2 Calr Pofut1 Commd9 Spcs1 Actg1
Arpc2 Ralgapa2 Glyr1 Api5 Idi1 Rab30 Xab2 Ripk1 Chchd3 Nxf1 Oxsr1 Hif1an Casd1 Rida Sppl3 Rprd2 Slc36a1 Cmtr2 Ppil6 Vav3 Spsb3 Denr Rad51d Rbm42 Phax
Ccdc50 Sec61g Epc2 Yipf6 Noa1 Wdhd1 Smad3 Meig1 Ing5 Tmem138 Cln6 Mrpl55 Pigu Hhipl1 Mydgf Dclk2 Klf11 Rara Taf12 Zfand3 Idua Tcp1 Slco3a1 Sertad4 Med31
Mrpl47 Rab11b Leng8 Zdhhc6 H2bc3 Tmem132a Taf9b Prxl2a Nup37 Coq9 Ntan1 Mrpl11 Sema3c Otub1 Sh3yl1 Pabpc5 Nxph3 Cyb5d1 Utp14a Hax1 Abl1 Adam19 Mycbp2 Gpatch1 Nubp2
Ppp1r37 Akr1a1 Rab10 Slc6a17 Abat Rpusd1 Stau1 Kifbp Vstm2b Rps6kc1 Elof1 Slc25a28 Ltbr Slc41a1 Msl1 Hnrnpr Zfp775 Vps25 Ywhah Tmem270 Gadd45gip1 Gria2 Chmp2b Atg4d Hook1
Srsf7 Oser1 Tgs1 Cpox Kcnh4 Slc25a10 Xylt2 Rpain Exd2 Lcmt2 Tmem101 Snap47 Foxp2 Myo18a Areg Tob2 Nek4 Zbtb8os Mrpl41 Lto1 Mfap3 Adam10 Pacs2 Myo19 Otud4
Prr11 Chchd4 Ppp2r5b Btf3 Zbtb35 Prkci Mrpl23 Mettl14 Mtnd6 Zkscan2 Bend5 Ndufb8 Pkdcc Eri3 Naa38 Ppp1r21 Ylpm1 Rsf1 Bcas1 Prmt5 Pdrg1 Snx19 Eif1a Dhx38 Rnf166
Tor1aip2 Epg5 Edf1 Stn1 Med7 Kiz Lrrc46 Mpv17l2 Anapc5 Gnai2 Ptn Mnt Rcc1 Amz2 Tarbp1 Cxcr4 Gtf2h5 Dmxl1 Wiz Zmat1 LOC680222 Troap Bloc1s5 Cyp2u1 Ankrd13b
Entrep3 Coq3 Tbrg1 Pde1b Znrd1as1 Pelo C2cd3 Gls2 Mapre1 Hmmr Cfap97 Ccdc90b Tbc1d22a Prpf19 Fcsk Crkl Foxj2 Extl1 Hgs Pfdn1 Zdhhc7 Tdpoz2l1 C11h21orf91 Rrp1b Cadm3
Sack1d Ssmem1 Cwc27 Igsf11 Gpr162 Psme4 Taf7 Flna Cars1 Fam171a2 Ttc27 Tmed7 Slc39a6 Smoc1 Vps33a Emx2 Tardbp Asah1 Lrrc4 C3h9orf78 Wdr24 Fimp1 Adck1 Dgkz Mlf1
Brca2 Creb1 Ermard Nap1l4 Slc25a27 Cct5 Rack1 Scamp1 Sde2 Ogdh Dcps Exosc7 Cks2 Vti1a Ago4 Abcf3 Trip12 Impa2 Mcfd2 N4bp2l2 Tex2 Dpf2 Rfxank Fam161b Ccdc92b
Me2 Zfp455l1 Crebbp Pank3 Gas6 Pithd1 Vps37a Epb41l4b Pafah1b2 Mfsd4b Vps37d Map3k3 Zc3h15 Rdm1 Actr5 Traf7 Usf1 Cltc Arid4a Hap1 Naa60 Plppr3 Bid Prpf31 Lingo1
Pitpna Pafah2 Kptn Pip4k2b Dus4l Dynll2 Dnajc5 Fbxo3 Timm8b Mroh8 Uba3 Nop56 Lama4 Ddr1 Uri1 Purb Nudcd2 Csrnp3 Elmod3 Harbi1 Nkd2 Tmem44 Utp3 Nup58 Tmem134
Stx16 Ppm1m Nkapd1 Smdt1 Cul7 Rangap1 Pde6d Mdh1b Snrpa1 Dpp9 Ly6h Slc35b1 Saysd1 Nat8l Manbal Fkbp3 Tmem150a Tmem198b Foxo1 Ccdc117 Arf2 Rapgef2 Ppp1r11 Borcs8 Banf1
Gbf1 Pdk2 Bptf Hmg20a Pclo Vwa8 Hexa Mrps18b Maf Meis2 Gng7 St13 Bhlhe40 Kcna3 Mtmr2 Rpl39 Zfp438 Eef1a1 Emc4 Zfp64 Polr3f Rnf44 Zdhhc1 Smpd2 Mrpl49
Hnrnpa0 Tssc4 Pik3cb Psmd4 Rexo4 Tbl1x Ribc1 Pnma2 Fbxo28 Nono Enc1 Alg11 Anp32a Snd1 Dhx8 Dad1 Clcn6 Prrc2a Faxc Gnl1 C11h22orf39 Uvssa Top3b Sv2a Tbc1d7
Timm10 Fhod3 Prc1 Stard7 Nr4a2 Terf1 Cic Baiap2 Cox20 Kpna6 Rpl27a Meis1 Smu1 Acsl6 Lage3 Chfr Tmem185b Gfra2 Mettl15 Wdr35 Uggt1 Xpc Tmem263 Aggf1 Pom121
Atad2 Tgds Pptc7 Pmpca Plekhm1 Cox11 Adam17 Cdk2ap1 Arl4a Msh3 Mrpl4 Nt5c3b Trim9 Abhd18 Npr1 Arfip1 Abhd5 Tmed5 Upf3a Dhodh Pbx2 Dock5 Zc3h13 Kiaa2012 Klhl7
Clns1a Slc4a1ap Scyl1 Pygo2 Ciapin1 Sema6d Xrcc2 Samd4b Pfdn2 Cant1 Cadps2 Lrr1 Adrb1 Actr10 Gtf3c1 Rab35 Slc61a1 Slc39a7 Kmt2e Enoph1 Hsd17b4 Trmu F8a1 Zfp637 Pde12
Cpe Msi2 C14h5orf52 Bltp3b Lrrc28 Cep104 Lrrc73 Smndc1 Gtf2e2 Sec23ip Tchp Polr1e Stx2 Ocrl Mast1 Dclre1c Trim41 Usp5 Max B3galt6 Cluh Rnf144a Exosc8 Dzip1l Slc3a2
Csrnp1 Fam221a Toe1 Cd44 Lmbrd1 Ska1 Cdv3 Senp6 Slitrk1 Micos13 Aar2 Arsa Sdhd Cox15 Orc6 Pear1 Isoc2b Amacr Mfsd8 Chordc1 B3gat1 Capn5 Zfp382 Telo2 Vrk1
Fhip2b Pcbp4 Polr1c Taf5l-ps1 Gba1 Nln Serf2 Stat3 Epn1 Taco1 Dmac2l Ctbp1 Rars2 Napg Ccdc138 Cox8a Rad21 Ccni Chrac1 Pola1 Slc46a3 Txndc15 Mettl18 Fndc1 Fam222a
Smim15 Ddhd2 Arfgef2 Ltn1 Eif4a1 Ttll13 Arhgef7 Cdca5 Timm22 Atg16l2 Acsl1 Nsmf Ppp1r12c Cdadc1 Arpc3 Miso1 Lipa Limd1 Dnajc28 Shroom4 Puf60 Exoc4 Tsn Ttc21b Vdac2
Zfp248 Zfp263 Dll1 Sema3e Gpkow Kri1 Mblac2 Cyp39a1 Ywhab Ruvbl2 Alg3 Rpl19 Smarcad1 Adarb1 Rps6ka5 Gemin5 Apoo Plod2 Kcnj4 Bcl2 Mettl5 Pstpip2 Jup Dph1 Nhlrc2
Marcks Casz1 Mgrn1 Mrm2 Commd7 Slc48a1 Sod1 Zbtb7c Zfp322a Fem1a Stk4 Plekha7 Higd1a Anapc2 Mrpl51 Kdm2a Slc25a29 Slc30a4 Emc10 Malt1 Atrn Necap1 Lims1 Usp27x Glg1
Yif1a Lrch4 Parl Mrpl24 Lsm11 Rpl9 Pals1 Zmynd19 Usp36 Eif1ad Krtcap2 Wdr18 Depdc5 Mvp Tor1b Ube2v1l1 Afg3l1 Rpl32 Nutf2 P3h3 Fnbp4 Arl2 Tnrc6b Ube3c Nup160
Tiprl Smg5 Sh3bp5l Gpr88 Coq7 Ermp1 Supt7l Pttg1 Eci2 Gtse1 Spcs3 Atp6ap1 Morn5 Msantd2 Taf11 Gak Ice2 Slc5a6 Tsr2 Rtn4ip1 Uqcrc1 Tpbg Stx4 Kmt5c Dnajc10
